Organism: Homo sapiens
Source: Enrichr library TISSUES Experimental 2025 (part 1 of 2)
Set type: genes or proteins expressed in a tissue or cell type
Resource: https://tissues.jensenlab.org/Search

Genes (3482):
A2M, AAGAB, AANAT, AARS1, ABAT, ABCB1, ABCB7, ABCE1, ABCF2, ABCF3, ABCG1, ABHD10, ABHD17A, ABHD17B, ABHD2, ABHD6, ABI2, ABLIM1, ABLIM2, ABLIM3, ABRAXAS2, ACAA1, ACAD11, ACADSB, ACBD5,
ACBD6, ACBD7, ACD, ACER3, ACLY, ACO2, ACOT9, ACSL3, ACSL4, ACTA2, ACTG1, ACTG2, ACTL6A, ACTN1, ACTN2, ACTN4, ACTR1A, ACTR2, ACTR3, ACTR3B, ADAM17, ADAMTS4, ADAR, ADCYAP1R1, ADD1,
ADD3, ADGRB3, ADGRG1, ADGRL2, ADGRV1, ADIPOR1, ADIPOR2, AFDN, AFF3, AFG3L2, AFMID, AFTPH, AGAP2, AGAP3, AGGF1, AGK, AGL, AGO3, AGPAT1, AGPAT4, AGPS, AGXT, AHCY, AHCYL1, AHSA1,
AIF1, AIF1L, AIFM1, AIG1, AIPL1, AKAP10, AKAP11, AKAP12, AKAP5, AKAP6, ALCAM, ALDH2, ALDH9A1, ALDOC, ALG2, ALKBH3, ALKBH5, ALMS1, ALS2, AMACR, AMER2, AMFR, AMIGO1, AMN1, AMOT,
AMOTL1, AMZ2, ANAPC10, ANAPC13, ANAPC16, ANAPC4, ANAPC5, ANGEL2, ANK2, ANK3, ANKFY1, ANKH, ANKIB1, ANKLE2, ANKRD12, ANKRD13A, ANKRD28, ANKRD40, ANKRD50, ANKRD52, ANKS1B, ANO10, ANO3, ANO5, ANO6,
ANP32B, ANP32E, ANTXR1, ANXA4, ANXA5, ANXA6, ANXA7, AP1AR, AP1G1, AP1S1, AP1S2, AP2A1, AP2M1, AP3D1, AP3M1, AP3S1, AP3S2, AP4B1, AP4S1, APBA1, APBB1IP, APCDD1, APEX1, APIP, APLF,
APLP1, APLP2, APMAP, APOD, APOE, APOLD1, APP, APPL1, ARAP2, ARCN1, AREL1, ARF3, ARF4, ARF6, ARFGAP2, ARFGAP3, ARGLU1, ARHGAP20, ARHGAP21, ARHGAP24, ARHGAP26, ARHGAP31, ARHGAP32, ARHGAP45, ARHGAP5,
ARHGDIA, ARHGEF10, ARHGEF26, ARID4A, ARL14EP, ARL2, ARL3, ARL5A, ARL6IP1, ARL6IP4, ARL6IP5, ARL8A, ARL8B, ARMC8, ARMC9, ARMCX1, ARMCX3, ARMCX6, ARMH4, ARNT2, ARPC2, ARPC3, ARPC4-TTLL3, ARPC5, ARPC5L,
ARPP19, ARPP21, ARRB1, ARRB2, ARRDC3, ARRDC4, ARV1, ARVCF, ASCC1, ASH1L, ASMT, ASNS, ASRGL1, ATCAY, ATE1, ATF4, ATF6, ATF7IP, ATG16L1, ATG5, ATL1, ATL2, ATL3, ATN1, ATOX1,
ATP1A2, ATP1A3, ATP1A4, ATP1B1, ATP1B2, ATP1B3, ATP2A2, ATP2B3, ATP5F1A, ATP5F1B, ATP5F1C, ATP5F1E, ATP5IF1, ATP5MC2, ATP5MC3, ATP5ME, ATP5MF, ATP5MG, ATP5MJ, ATP5MK, ATP5PB, ATP5PD, ATP5PF, ATP5PO, ATP6AP1,
ATP6AP2, ATP6V0A1, ATP6V0C, ATP6V0D1, ATP6V0E2, ATP6V1A, ATP6V1B2, ATP6V1D, ATP6V1E1, ATP6V1F, ATP6V1G1, ATP6V1G2, ATP6V1H, ATP9A, ATXN10, ATXN2, AVL9, B2M, B3GALNT1, B3GALT2, B4GALT1, BAALC, BACE1, BAG1, BAG4,
BAG6, BANF1, BASP1, BATF3, BAZ1A, BBS10, BBS2, BBS7, BBX, BCAP29, BCAP31, BCAS1, BCAS2, BCAS3, BCAT1, BCCIP, BCL2L13, BCLAF1, BCLAF3, BDP1, BEND6, BEX2, BEX3, BEX4, BHLHE22,
BHLHE40, BHLHE41, BICD1, BIN1, BIN3, BIRC2, BLCAP, BLMH, BLOC1S1, BLOC1S2, BLOC1S6, BLVRA, BMERB1, BMP2K, BMPR1A, BMPR1B, BMPR2, BNIP3L, BOD1, BOLA1, BOLA3, BPNT2, BRAF, BRCC3, BRD10,
BRD7, BRINP2, BRINP3, BRIP1, BRIX1, BRSK1, BRWD1, BSCL2, BSDC1, BSG, BSN, BST2, BTBD1, BTBD3, BTBD7, BTBD8, BTN2A1, BTRC, BUD13, BZW1, C1QC, C1QL3, C1R, C3, CA2,
CA8, CAAP1, CAB39, CAB39L, CABCOCO1, CABP1, CABP7, CACHD1, CACNA1E, CACNA2D1, CACNA2D3, CACNB4, CACNG3, CACUL1, CADM1, CADM2, CADM3, CADM4, CADPS, CALB2, CALCOCO1, CALCOCO2, CALM1, CALM2, CALM3,
CALN1, CALR, CALY, CAMK1D, CAMK2A, CAMK2D, CAMK2G, CAMK2N1, CAMK4, CAMLG, CAMTA1, CANX, CAP1, CAPN3, CAPNS1, CAPRIN1, CAPRIN2, CAPZA2, CAPZB, CARD16, CARMIL1, CARNMT1, CARNS1, CASC3, CASP4,
CBLL1, CBLN4, CBX3, CBX6, CBX7, CBY1, CCAR2, CCDC102B, CCDC112, CCDC12, CCDC149, CCDC167, CCDC28A, CCDC3, CCDC30, CCDC43, CCDC6, CCDC66, CCDC7, CCDC82, CCDC85B, CCDC88A, CCDC92, CCN2, CCN3,
CCNB1IP1, CCNK, CCNT1, CCSAP, CCSER2, CCT2, CCT3, CCT4, CCT5, CCT6A, CCT7, CCT8, CD163, CD200, CD38, CD59, CD63, CD74, CD81, CD9, CD99, CDC123, CDC23, CDC26, CDC27,
CDC37L1, CDC42BPB, CDC42SE1, CDC73, CDCA3, CDH20, CDH6, CDH8, CDH9, CDK13, CDK2AP1, CDK5R1, CDK5RAP3, CDK9, CDKAL1, CDKL2, CDKL5, CDKN1B, CDKN2AIP, CDKN2D, CDO1, CDR2, CDYL, CEBPG, CELF1,
CELF3, CEMIP, CEMIP2, CENPC, CEP112, CEP120, CEP126, CEP250, CEP43, CEP63, CEP70, CEP97, CEPT1, CERS2, CETN3, CFAP126, CFAP210, CFAP298, CFAP97, CFL2, CFLAR, CGNL1, CHCHD1, CHCHD4, CHCHD6,
CHD4, CHGB, CHL1, CHMP2A, CHMP5, CHN1, CHRM3, CHST11, CHSY1, CHTF8, CIAO1, CIBAR1, CIMIP2A, CINP, CIPC, CIRBP, CIRSR, CISD1, CISD2, CKAP4, CKB, CLASP2, CLCN3, CLCN6, CLDN11,
CLDN12, CLDN15, CLDND1, CLIP3, CLIP4, CLNS1A, CLOCK, CLSTN1, CLTA, CLTC, CLU, CLVS2, CMC1, CMC2, CMIP, CMPK1, CMTM1, CMTM4, CNBP, CNDP1, CNDP2, CNEP1R1, CNGB3, CNIH3, CNKSR2,
CNN1, CNNM2, CNOT11, CNOT4, CNOT7, CNTNAP1, CNTNAP4, CNTNAP5, COA1, COA3, COA5, COA7, COBLL1, COG2, COG3, COIL, COMMD1, COMMD3, COMMD3-BMI1, COPB1, COPG2, COPRS, COPS4, COPS5, COPS8,
COQ3, COX16, COX17, COX4I1, COX5A, COX5B, COX6A1, COX6B1, COX6C, COX7A2, COX7A2L, COX7B, COX8A, COXFA4, CP, CPE, CPEB4, CPLX1, CPLX2, CPLX4, CPNE5, CPNE6, CPNE8, CPSF3, CPSF7,
CRABP2, CRACD, CREB3L3, CREBL2, CREBRF, CREG1, CREG2, CRKL, CRMP1, CRNKL1, CRTAP, CRX, CRYAB, CS, CSDE1, CSNK1A1, CSNK2B, CSRNP2, CSRP1, CST1, CST3, CSTB, CSTF2T, CTBP2, CTDSPL2,
CTNNA3, CTPS1, CTSB, CTSD, CTSF, CTSZ, CTTNBP2, CTTNBP2NL, CTXN1, CUL2, CUTC, CWC22, CWC27, CWF19L2, CX3CR1, CYB5D1, CYB5D2, CYB5R3, CYBB, CYBRD1, CYCS, CYFIP2, CYP4V2, CYP51A1, CYP7B1,
CYREN, DAAM1, DAAM2, DAD1, DARS1, DBI, DBN1, DBNL, DCAF1, DCAF11, DCAF12, DCAF4, DCAF5, DCAKD, DCLK2, DCN, DCTD, DCTN1, DCTN2, DCTN3, DCTN4, DCTN6, DCUN1D5, DDAH1, DDB1,
DDC, DDHD2, DDI2, DDIT3, DDN, DDOST, DDR1, DDX1, DDX10, DDX17, DDX20, DDX23, DDX24, DDX39B, DDX5, DDX50, DDX52, DDX6, DENND1A, DENND2A, DENND4A, DENND5A, DENND5B, DES, DGKB,
DGKG, DGKH, DHX15, DHX35, DHX38, DIDO1, DIMT1, DIO2, DIP2B, DIPK1A, DIRAS1, DIRAS3, DIS3L, DKK3, DLC1, DLGAP1, DLGAP4, DLST, DMAC1, DMAC2, DMTF1, DNAAF1, DNAAF10, DNAAF11, DNAI4,
DNAJA1, DNAJA4, DNAJB1, DNAJB11, DNAJB2, DNAJC11, DNAJC13, DNAJC14, DNAJC15, DNAJC16, DNAJC17, DNAJC18, DNAJC19, DNAJC21, DNAJC3, DNAJC5, DNAJC6, DNAJC9, DNAL1, DNAL4, DNER, DNM1, DNM2, DNM3, DNMT3A,
DOC2A, DOC2B, DOCK5, DOK6, DOP1A, DPCD, DPEP1, DPH5, DPY19L1, DPY19L3, DPYSL2, DPYSL3, DPYSL5, DRC11, DRC8, DRC9, DSE, DST, DSTN, DTD1, DTNA, DTNB, DUSP28, DYM, DYNC1H1,
DYNC1I1, DYNC1I2, DYNC1LI2, DYNC2H1, DYNC2I1, DYNC2I2, DYNLL1, DYNLL2, DYNLRB1, DYNLT3, EBNA1BP2, EBPL, ECHDC1, ECHS1, ECI2, EDARADD, EDF1, EEA1, EEF1A1, EEF1A2, EEF1AKMT1, EEF1B2, EEF1D, EEF2, EEIG2,
EFCAB11, EFCAB7, EFHD1, EFR3A, EFR3B, EGLN1, EGLN3, EHBP1L1, EHD3, EID2, EIF1B, EIF2A, EIF2S3, EIF3CL, EIF3D, EIF3E, EIF3F, EIF3G, EIF3H, EIF3I, EIF3J, EIF3K, EIF3L, EIF4A1, EIF4A2,
EIF4B, EIF4E3, EIF4G2, EIF4H, EIF5, ELAPOR2, ELAVL2, ELL2, ELMO1, ELOVL1, ELOVL4, ELP2, ELP4, EMB, EMC1, EMC4, EMC7, EMC8, EMD, EMP1, EMP3, EMX2, ENKUR, ENO1, ENO2,
ENO3, ENOPH1, ENOSF1, ENPP2, ENPP5, ENSA, ENTREP1, EPAS1, EPB41L1, EPB41L3, EPB41L4A, EPB41L5, EPC2, EPHA5, EPHA6, EPHA7, EPHB6, EPM2AIP1, EPN2, EPS15, EPS15L1, EPSTI1, ERBIN, ERC1, ERCC6L2,
ERH, ERICH1, ERICH3, ERMP1, ERP29, ERRFI1, ESD, ETFA, ETFB, ETNK1, ETNPPL, ETV1, ETV5, EVI2A, EVI2B, EVI5, EVL, EXOC5, EXOC6, EXOC6B, EXOC8, EXOSC10, EXOSC2, EXTL3, EYA3,
F13A1, F7, FABP3, FABP5, FABP6, FADD, FAF1, FAHD1, FAIM2, FAM107A, FAM107B, FAM114A1, FAM120A, FAM120AOS, FAM120B, FAM135A, FAM13C, FAM156B, FAM162A, FAM168B, FAM169A, FAM171A1, FAM171B, FAM177A1, FAM181B,
FAM185A, FAM199X, FAM204A, FAM20B, FAM217B, FAM234B, FAM241B, FAM3C, FAM47E-STBD1, FAM50A, FAM81A, FAR1, FARS2, FARSB, FASTK, FASTKD2, FASTKD5, FAT3, FAU, FAXC, FAXDC2, FBLN5, FBXL16, FBXL17, FBXL20,
FBXL5, FBXO11, FBXO2, FBXO30, FBXO32, FBXO34, FBXO38, FBXO42, FBXO7, FBXO9, FCER1G, FCF1, FCGR1A, FCGR2A, FCGR3B, FDFT1, FEN1, FER, FGD4, FGF1, FGF12, FGF13, FGFBP3, FGFR3, FGL2,
FIBIN, FILIP1, FILIP1L, FIS1, FKBP11, FKBP1C, FKBP2, FKBP3, FKBP4, FKBP5, FLT1, FMNL2, FN3K, FNBP1, FNIP2, FNTA, FOCAD, FOXG1, FOXK1, FOXN2, FOXO4, FPGT-TNNI3K, FPR1, FRMD4A, FRMPD4,
FRRS1L, FRS2, FTH1, FTL, FTO, FUCA1, FUNDC1, FUS, FXYD5, FYTTD1, GABARAP, GABARAPL2, GABBR1, GABBR2, GABPA, GABRA2, GABRA3, GABRA4, GABRB1, GABRB2, GABRB3, GABRG1, GABRG2, GAD1, GALK2,
GALNT1, GALNT11, GAN, GANAB, GAP43, GAPDH, GARNL3, GARS1, GART, GASK1B, GATA2, GATAD2A, GATM, GBP2, GCC2, GCSH, GDA, GDAP1, GDAP1L1, GDAP2, GDE1, GDF10, GDI1, GDI2, GDPD5,
GEMIN6, GET1, GFAP, GFM1, GFM2, GFPT1, GFPT2, GGA3, GGACT, GGCT, GHITM, GIMAP4, GINS2, GIPC1, GIT2, GJA1, GJB6, GLG1, GLO1, GLOD4, GLRX3, GLRX5, GLUL, GLYR1, GMDS,
GMEB1, GMFB, GMFG, GMPR2, GNA13, GNAQ, GNAS, GNAZ, GNB1, GNB4, GNG2, GNG3, GNG5, GNG7, GNGT1, GNL1, GNPTG, GOLGA2, GOLGA7, GOLIM4, GOLM1, GOLPH3, GOLPH3L, GOLT1A, GON4L,
GOPC, GORASP2, GOT2, GPALPP1, GPATCH11, GPATCH2, GPATCH2L, GPATCH4, GPBP1, GPCPD1, GPD2, GPHN, GPKOW, GPM6A, GPM6B, GPR155, GPR37, GPR37L1, GPRASP1, GPRASP2, GPRC5B, GPS2, GPSM2, GPT2, GPX3,
GPX4, GRAMD1B, GRB10, GRHPR, GRIA2, GRIA3, GRIA4, GRID1, GRIK3, GRIN2A, GRIN2B, GRIN3A, GRINA, GRIPAP1, GRK3, GRM5, GRM8, GRPEL1, GRWD1, GSG1, GSN, GSPT2, GSR, GSTA4, GSTO1,
GSTP1, GTF2A1, GTF2A2, GTF2B, GTF2H1, GTF2H5, GTF2I, GTF3A, GTF3C1, GTF3C3, GTF3C6, GUCY1A2, GUK1, GULP1, GYG1, GZF1, H1-3, H2AC6, H2AZ1, H2BC18, H2BC5, H3-3B, HABP4, HADHB, HAGH,
HARS1, HAX1, HBA1, HBB, HBG1, HCCS, HCN1, HDAC1, HDAC9, HDDC2, HDGF, HDGFL2, HEBP1, HEBP2, HECW1, HECW2, HEG1, HELZ, HENMT1, HEPACAM, HERPUD1, HEXB, HEY1, HEY2, HHIP,
HIF1A, HIF1AN, HIGD1A, HIGD2A, HINT1, HINT2, HINT3, HIP1, HIPK3, HIRIP3, HLA-A, HLA-B, HLA-DPA1, HLA-DRA, HLA-DRB1, HLA-DRB3, HLA-E, HLTF, HMG20B, HMGB1, HMGB2, HMGB3, HMGCS2, HMGN1, HMGN2,
HMGN3, HMGN5, HNRNPA0, HNRNPA1, HNRNPA2B1, HNRNPA3, HNRNPAB, HNRNPD, HNRNPDL, HNRNPH1, HNRNPH2, HNRNPH3, HNRNPK, HNRNPLL, HNRNPM, HNRNPR, HNRNPUL2, HOOK3, HPCA, HPGDS, HPRT1, HPSE2, HS2ST1, HS3ST4, HS3ST5,
HS6ST1, HS6ST3, HSBP1, HSD17B12, HSD17B6, HSDL1, HSP90AA1, HSP90AB1, HSP90B1, HSPA12A, HSPA1A, HSPA1B, HSPA2, HSPA5, HSPA8, HSPA9, HSPB1, HSPB8, HSPD1, HSPE1, HSPH1, HTATSF1, HTN3, HTR5A, HTRA1,
HYCC1, HYCC2, HYOU1, HYPK, IAH1, IARS1, IARS2, ID4, IDI1, IFFO2, IFIT3, IFITM2, IFITM3, IFNAR1, IFT22, IFT52, IFT54, IFT74, IGF2R, IGFBP3, IGFBP5, IGFBP7, IGIP, IGSF21, IL13RA1,
IL13RA2, IL17D, IL1RAPL1, IL4R, ILF2, ILK, IMPA1, IMPDH2, INA, INCENP, ING4, INKA2, INO80B, INPP1, INPP4A, INPP5F, INSM1, INSM2, INTS8, INTU, IPO8, IQCJ, IQSEC1, IRAG1, IREB2,
IRF2BP2, IRF8, IRF9, IRS2, ISCU, ISOC1, IST1, ITCH, ITFG1, ITGA6, ITGAV, ITGB1BP1, ITGB8, ITM2A, ITM2B, ITM2C, ITPK1, ITPKB, ITPR2, ITPRIPL2, ITSN2, JAK1, JAK2, JAKMIP1, JAKMIP2,
JAM3, JAZF1, JDP2, JKAMP, JMJD6, JMY, JPH3, JPH4, JUN, KALRN, KANK2, KANSL3, KARS1, KAT6B, KAT7, KATNAL1, KBTBD6, KCNA2, KCNA4, KCNAB1, KCNB1, KCNB2, KCNC2, KCNC4, KCND2,
KCNIP4, KCNJ10, KCNJ3, KCNJ4, KCNJ9, KCNMB4, KCNQ5, KCNV1, KCTD10, KCTD12, KCTD16, KCTD3, KCTD9, KDM1A, KDM4C, KDR, KHDC4, KIAA0232, KIAA1217, KIAA1549L, KIDINS220, KIF16B, KIF1B, KIF5A, KIF5B,
KIF5C, KIFAP3, KIFBP, KIN, KLC1, KLF3, KLF6, KLHDC2, KLHL11, KLHL12, KLHL15, KLHL20, KLHL24, KLHL28, KLHL4, KLHL42, KLHL5, KLHL7, KLHL8, KLHL9, KMT2C, KMT2E, KMT5C, KNOP1, KNSTRN,
KPNA2, KPNA4, KPNA5, KPNB1, KRCC1, KRT18, KRT222, KRTCAP2, KTN1, KXD1, LACC1, LACTB2, LAMB1, LAMC1, LAMP1, LAMP5, LAMTOR1, LAMTOR5, LANCL1, LANCL2, LAP3, LAPTM4A, LAPTM4B, LAPTM5, LARGE1,
LARP1, LARP4B, LARP6, LARS2, LASP1, LATS1, LCA5, LCOR, LDHA, LDLRAD4, LDOC1, LENG1, LEO1, LETM1, LGALS3, LGALS8, LGI4, LGMN, LHFPL3, LHFPL6, LHX3, LIFR, LIMA1, LIMCH1, LIMK1,
LIN7A, LINGO1, LIX1, LLPH, LMAN1, LMAN1L, LMBRD1, LMBRD2, LMNB1, LMO7, LMTK2, LNPEP, LNPK, LOC102723553, LOC102724560, LOC112694756, LONRF2, LPCAT1, LPCAT2, LPGAT1, LPL, LRCH3, LRFN5, LRIG2, LRIG3,
LRP11, LRP1B, LRP6, LRPAP1, LRPPRC, LRRC4, LRRC47, LRRC57, LRRC8A, LRRC8B, LRRC8D, LRRN1, LRRTM2, LRRTM3, LRRTM4, LRTM1, LSM1, LSM14B, LSM3, LSM8, LTA4H, LTV1, LUC7L, LUC7L3, LUZP2,
LY6E, LY96, LYPD1, LYPLAL1, LYSMD3, MACF1, MACO1, MACROH2A1, MAD2L1, MADD, MAEA, MAF, MAGED1, MAGED4, MAGEH1, MAGT1, MAK16, MALSU1, MAN1A1, MAN2A2, MANBA, MANBAL, MAOB, MAP1B, MAP1LC3A,
MAP1LC3B, MAP3K13, MAP3K2, MAP4, MAP4K3, MAP4K4, MAP6, MAP7, MAP7D1, MAP7D2, MAPK1IP1L, MAPK3, MAPK4, MAPK6, MAPK8, MAPKAP1, MAPKAPK5, MAPRE2, MAPT, MARCHF7, MARCHF8, MARCKS, MARCKSL1, MARF1, MARK2,
MARK4, MARS1, MAT2A, MAT2B, MAZ, MBTPS1, MCCC2, MCCD1, MCEE, MCF2L2, MCM3AP, MCM6, MDC1, MDH2, MDM2, MDM4, MDN1, MDP1, MEA1, MED11, MED12L, MED13, MED20, MED21, MED6,
MED9, MEF2A, MEGF8, MEGF9, MESD, MEST, METTL5, METTL6, METTL9, MFGE8, MFSD6, MGA, MGAT4A, MGAT4C, MGAT5, MGLL, MGP, MGST1, MGST3, MICOS10, MICU2, MICU3, MIEN1, MIER1, MIGA1,
MIMS2, MINDY2, MINDY4, MINK1, MIS12, MITD1, MKKS, MKLN1, MKRN2, MLF2, MLH3, MLIP, MLLT11, MLLT3, MMADHC, MMD, MNAT1, MNS1, MOAP1, MOB1B, MOBP, MORC3, MORF4L1, MORF4L2, MORN2,
MORN4, MOXD1, MPC1, MPC2, MPHOSPH9, MPRIP, MPV17L, MPZL2, MRFAP1, MRFAP1L1, MRO, MRPL1, MRPL10, MRPL16, MRPL21, MRPL3, MRPL32, MRPL34, MRPL36, MRPL43, MRPL46, MRPL51, MRPL52, MRPS16, MRPS17,
MRPS21, MRPS22, MRPS6, MRPS9, MRTFA, MS4A6A, MSANTD3, MSANTD4, MSI2, MSL1, MSL2, MSL3, MSMO1, MT1E, MT1F, MT1X, MT2A, MT3, MTA2, MTA3, MTCH1, MTERF2, MTERF4, MTFR1L, MTHFD1L,
MTIF3, MTM1, MTMR1, MTMR10, MTMR14, MTO1, MTPAP, MTPN, MTRES1, MTRF1L, MTUS1, MTX3, MXI1, MXRA7, MYCBP2, MYEF2, MYH10, MYH11, MYL12A, MYL12B, MYL6, MYL6B, MYO10, MYO18B, MYO1B,
MYO5A, MYO6, MYOC, MYSM1, MZT1, NAA15, NAA25, NAA30, NAA80, NAB1, NACA, NADK, NAE1, NAF1, NAIP, NALCN, NALF1, NAP1L1, NAP1L2, NAP1L3, NAP1L5, NAPB, NAPEPLD, NAPG, NAPSA

Set: DIENCEPHALON
